# thymine metabolic process

Organism: Mus musculus
Source: Gene Ontology annotations
Aspect: biological process
Evidence codes: ISO sequence orthology

The chemical reactions and pathways involving thymine, 5-methyluracil, one of the two major pyrimidine bases present (as thymidine) in DNA but not found in RNA other than (as ribothymidine) in transfer RNA, where it is a minor base.

Genes annotated directly (1):
- Aldh6a1 (aldehyde dehydrogenase family 6, subfamily A1): involved in, ISO

Further genes annotated to more specific terms (2):
- Dpyd (dihydropyrimidine dehydrogenase)
- Dpys (dihydropyrimidinase)

Identifier: GO:0019859
Synonyms: thymine metabolism
Parent terms: is a pyrimidine nucleobase metabolic process
Child terms with annotated genes: thymine catabolic process (3)
